Organism: Sus scrofa
Source: Gene Ontology annotations
Aspect: biological process
Evidence codes: IEA electronic annotation

Genes annotated directly (2):
- RC3H1 (ring finger and CCCH-type domains 1): involved in, IEA
- RC3H2 (ring finger and CCCH-type domains 2): involved in, IEA

Further genes annotated to more specific terms (50):
APLN ATOH8 BMP2 EGR1 ESR1 ETS1 FOSL1 FOXO3 GATA3 GATA4 HDAC4 HIF1A IL10 IL6 JUN MRTFB MYC MYOCD NCOR1 NCOR2 NFATC3 NFATC4 NFIB NFKB1 NGFR
NOTCH2 NOTCH3 NR3C1 PDGFB PNPT1 PPARA PPARD PRL QKI RARA RELA SMAD4 SMAD6 SMARCA4 SOX9 SREBF1 SREBF2 SRF TENT2 TERT TGFB1 TWIST1 WT1 ZNF512B ZSWIM8

GO term: regulation of miRNA metabolic process
Any process that modulates the frequency, rate or extent of miRNA metabolic process.
Identifier: GO:2000628
Synonyms: regulation of microRNA metabolic process
Parent terms: is a regulation of RNA metabolic process
Regulates: regulates miRNA metabolic process
Child terms with annotated genes: regulation of miRNA transcription (45); regulation of miRNA catabolic process (4); negative regulation of miRNA metabolic process (20); positive regulation of miRNA metabolic process (35)
